Organism: Homo sapiens
Source: miEAA, miRPathDB Reactome mature

microRNAs (6):
hsa-miR-382-3p hsa-miR-206 hsa-miR-4659b-3p hsa-miR-99a-5p hsa-miR-4659a-3p hsa-miR-224-5p

microRNA set: Metabolism of cofactors
